# peptidyl-lysine trimethylation (GO:0018023)

Organism: Saccharomyces cerevisiae
Source: YeastEnrichr library GO Biological Process 2018
Set type: genes annotated to a Gene Ontology biological process

Genes (10):
BRE2, CTM1, EFM1, EFM3, EFM5, ESS1, LEO1, RKM1, RKM2, SWD2
